Organism: Mus musculus
Source: Gene Ontology annotations
Aspect: biological process
Evidence codes: IDA direct assay; IEA electronic annotation; IMP mutant phenotype; ISO sequence orthology

Genes annotated directly (10):
- Adgrl3 (adhesion G protein-coupled receptor L3): involved in, IDA (occurs in Schaffer collateral - CA1 synapse) PMID:30792275; IMP (occurs in Schaffer collateral - CA1 synapse) PMID:30792275
- Cadm1 (cell adhesion molecule 1): involved in, IDA (occurs in Schaffer collateral - CA1 synapse) PMID:21145003; IDA (occurs in hippocampal formation) PMID:21145003; IMP (occurs in Schaffer collateral - CA1 synapse) PMID:21145003; IMP (occurs in hippocampal formation) PMID:21145003
- Git1 (GIT ArfGAP 1): involved in, IEA
- Hspa8 (heat shock protein family A (Hsp70) member 8): involved in, ISO; IEA
- Itgb1 (integrin beta 1 (fibronectin receptor beta)): involved in, ISO
- Itgb3 (integrin beta 3): involved in, ISO; IEA
- Magi2 (membrane associated guanylate kinase, WW and PDZ domain containing 2): involved in, IEA
- Ophn1 (oligophrenin 1): involved in, ISO; IEA
- Rapsn (receptor-associated protein of the synapse): involved in, IEA
- Syngap1 (synaptic Ras GTPase activating protein 1 homolog (rat)): involved in, IDA (occurs in glutamatergic synapse; occurs in hippocampal formation) PMID:27565345; IMP (occurs in glutamatergic synapse; occurs in hippocampal formation) PMID:27565345

Further genes annotated to more specific terms (18):
Arf6, Csmd2, Ctnnd2, Dgkz, Dlg1, Dlg2, Dlg3, Dlg4, Dlgap1, Mpp2, Ppfia2, Prickle1, Prickle2, Psd, Shank1, Shank2, Shank3, Tanc2

GO term: maintenance of postsynaptic specialization structure
A process which maintains the organization and the arrangement of proteins in the presynaptic specialization.
Identifier: GO:0098880
Parent terms: is a postsynaptic density organization; is a maintenance of synapse structure
Child terms with annotated genes: maintenance of postsynaptic density structure (19)
